Gene list: LGALS2
Species: Homo sapiens
Database: Harmonizome dataset Pathway Commons Protein-Protein Interactions
Description: lectin, galactoside-binding, soluble, 2. The protein encoded by this gene is a soluble beta-galactoside binding lectin. The encoded protein is found as a homodimer and can bind to lymphotoxin-alpha. A single nucleotide polymorphism in an intron of this gene can alter the transcriptional level of the protein, with a resultant increased risk of myocardial infarction. [provided by RefSeq, Jul 2008] (NCBI Entrez Gene Database, 3957)
Link: http://www.ncbi.nlm.nih.gov/gene/3957
Set type: interacting protein
Association: protein-protein associations from low-throughput or high-throughput protein-protein interaction data
Measurement: association by data aggregation

Genes (7):
- APP (amyloid beta precursor protein)
- IKBKG (inhibitor of nuclear factor kappa B kinase regulatory subunit gamma)
- LTA (lymphotoxin alpha)
- TUBA1A (tubulin alpha 1a)
- TUBA1B (tubulin alpha 1b)
- TUBA4A (tubulin alpha 4a)
- TUBB (tubulin beta class I)
